# Familial isolated arrhythmogenic ventricular dysplasia, right dominant form ORPHA:293910

Organism: Homo sapiens
Source: Enrichr library Orphanet Augmented 2021
Set type: genes associated with a disease
Resource: http://www.orphadata.org/

Genes (112):
- ADCY6 (adenylate cyclase 6)
- ADGRL2 (adhesion G protein-coupled receptor L2)
- AMOTL2 (angiomotin like 2)
- ANTXR1 (ANTXR cell adhesion molecule 1)
- ASAP3 (ArfGAP with SH3 domain, ankyrin repeat and PH domain 3)
- BCAM (basal cell adhesion molecule (Lutheran blood group))
- BCAR1 (BCAR1 scaffold protein, Cas family member)
- CADPS2 (calcium dependent secretion activator 2)
- CAP2 (cyclase associated actin cytoskeleton regulatory protein 2)
- CCN1 (cellular communication network factor 1)
- CDC42BPA (CDC42 binding protein kinase alpha)
- CDC42BPB (CDC42 binding protein kinase beta)
- CDH2 (cadherin 2)
- COBL (cordon-bleu WH2 repeat protein)
- COL12A1 (collagen type XII alpha 1 chain)
- COL4A5 (collagen type IV alpha 5 chain)
- CPE (carboxypeptidase E)
- CTNNA3 (catenin alpha 3)
- CTNND1 (catenin delta 1)
- CTTN (cortactin)
- DAB2IP (DAB2 interacting protein)
- DAG1 (dystroglycan 1)
- DDAH1 (dimethylarginine dimethylaminohydrolase 1)
- DENND2B (DENN domain containing 2B)
- DLG5 (discs large MAGUK scaffold protein 5)
- DOCK1 (dedicator of cytokinesis 1)
- DSC2 (desmocollin 2)
- DSG2 (desmoglein 2)
- DSP (desmoplakin)
- DST (dystonin)
- EDNRA (endothelin receptor type A)
- EGFR (epidermal growth factor receptor)
- ENAH (ENAH actin regulator)
- ENTREP1 (endosomal transmembrane epsin interactor 1)
- EPB41L1 (erythrocyte membrane protein band 4.1 like 1)
- EPB41L4B (erythrocyte membrane protein band 4.1 like 4B)
- ERBB2 (erb-b2 receptor tyrosine kinase 2)
- FAT1 (FAT atypical cadherin 1)
- FIGN (fidgetin, microtubule severing factor)
- FKBP9 (FKBP prolyl isomerase 9)
- FNBP1L (formin binding protein 1 like)
- FRAS1 (Fraser extracellular matrix complex subunit 1)
- GAREM1 (GRB2 associated regulator of MAPK1 subtype 1)
- GNG12 (G protein subunit gamma 12)
- HSPB8 (heat shock protein family B (small) member 8)
- JUP (junction plakoglobin)
- KIAA1217 (KIAA1217)
- KIAA1671 (KIAA1671)
- LAMA5 (laminin subunit alpha 5)
- LAMB1 (laminin subunit beta 1)
- LAMB2 (laminin subunit beta 2)
- LDB3 (LIM domain binding 3)
- LGR4 (leucine rich repeat containing G protein-coupled receptor 4)
- LIFR (LIF receptor subunit alpha)
- LIMCH1 (LIM and calponin homology domains 1)
- LMNA (lamin A/C)
- LRIG3 (leucine rich repeats and immunoglobulin like domains 3)
- MAGI1 (membrane associated guanylate kinase, WW and PDZ domain containing 1)
- MAL2 (mal, T cell differentiation protein 2)
- MARK1 (microtubule affinity regulating kinase 1)
- MID1 (midline 1)
- MPDZ (multiple PDZ domain crumbs cell polarity complex component)
- NAV2 (neuron navigator 2)
- NCKAP1 (NCK associated protein 1)
- NEBL (nebulette)
- NFIB (nuclear factor I B)
- NPNT (nephronectin)
- NR2F2 (nuclear receptor subfamily 2 group F member 2)
- NUAK1 (NUAK family kinase 1)
- OBSL1 (obscurin like cytoskeletal adaptor 1)
- PALLD (palladin, cytoskeletal associated protein)
- PARD3 (par-3 family cell polarity regulator)
- PARD3B (par-3 family cell polarity regulator beta)
- PARVA (parvin alpha)
- PCDH1 (protocadherin 1)
- PCDH7 (protocadherin 7)
- PKP2 (plakophilin 2)
- PLEKHA6 (pleckstrin homology domain containing A6)
- PLS3 (plastin 3)
- PLXNB1 (plexin B1)
- PPIC (peptidylprolyl isomerase C)
- PPL (periplakin)
- PRKAA2 (protein kinase AMP-activated catalytic subunit alpha 2)
- PTGFRN (prostaglandin F2 receptor inhibitor)
- PTPN21 (protein tyrosine phosphatase non-receptor type 21)
- PTPRF (protein tyrosine phosphatase receptor type F)
- PTPRK (protein tyrosine phosphatase receptor type K)
- PTPRU (protein tyrosine phosphatase receptor type U)
- RASAL2 (RAS protein activator like 2)
- RBFOX2 (RNA binding fox-1 homolog 2)
- RYR2 (ryanodine receptor 2)
- SH3BP4 (SH3 domain binding protein 4)
- SH3D19 (SH3 domain containing 19)
- SHROOM3 (shroom family member 3)
- SLC7A2 (solute carrier family 7 member 2)
- SOX9 (SRY-box transcription factor 9)
- SYT7 (synaptotagmin 7)
- TACC2 (transforming acidic coiled-coil containing protein 2)
- TANC1 (tetratricopeptide repeat, ankyrin repeat and coiled-coil containing 1)
- TEAD1 (TEA domain transcription factor 1)
- TEAD3 (TEA domain transcription factor 3)
- TGFB3 (transforming growth factor beta 3)
- THSD4 (thrombospondin type 1 domain containing 4)
- TJP1 (tight junction protein 1)
- TMEM43 (transmembrane protein 43)
- TOM1L1 (target of myb1 like 1 membrane trafficking protein)
- TPM1 (tropomyosin 1)
- TSPAN12 (tetraspanin 12)
- TTN (titin)
- UACA (uveal autoantigen with coiled-coil domains and ankyrin repeats)
- UNC13B (unc-13 homolog B)
- YAP1 (Yes1 associated transcriptional regulator)
